negative regulation of alpha-beta T cell activation
Rattus norvegicus, Gene Ontology annotations

Any process that stops, prevents, or reduces the frequency, rate or extent of alpha-beta T cell activation.

Identifier: GO:0046636
Synonyms: down regulation of alpha-beta T cell activation; down-regulation of alpha-beta T cell activation; downregulation of alpha-beta T cell activation; negative regulation of alpha-beta T lymphocyte activation; negative regulation of alpha-beta T-cell activation; negative regulation of alpha-beta T-lymphocyte activation
Parent terms: is a regulation of alpha-beta T cell activation; is a negative regulation of T cell activation
Regulates: negatively regulates alpha-beta T cell activation
Child terms with annotated genes: negative regulation of alpha-beta T cell differentiation (32); negative regulation of alpha-beta T cell proliferation (15); negative regulation of NK T cell activation (3); negative regulation of CD4-positive, alpha-beta T cell activation (36); negative regulation of CD8-positive, alpha-beta T cell activation (7)
Aspect: biological process
Evidence codes: ISO sequence orthology

Genes annotated directly (1):
- Adora2a (adenosine A2a receptor): acts upstream of or within, ISO

Further genes annotated to more specific terms (49):
Anxa1 Arg2 Ascl2 Bcl6 Btla Cbfb Cblb Cd274 Cd300a Cd44 Cd69 Dapl1 Foxp3 Gli3 Hfe Hlx Hmgb1 Ihh Il2 Il4 Il4r Itch Jak3 Lgals1 Lgals3
Lgals5 Lgals9 Loxl3 Pf4 Rc3h1 Rc3h2 Runx1 Runx3 Shh Slc4a2 Smad7 Socs1 Socs5 Stat5a Tarm1 Tbx21 Tnfrsf14 Tnfsf18 Tnfsf4 Twsg1 Vsir Xcl1 Zbtb7b Zc3h12a
